Organism: Drosophila melanogaster
Source: ChIP-Atlas target genes
Method: ChIP-seq peaks within 1 kb of the transcription start site, averaged over public experiments; at most 1,000 genes are listed

Genes ranked by mean peak score (1000):
ORY ush IntS6 Rtel1 CG12290 Hsp70Ba CG4267 CG1146 shot mura Glyp CG4259 aralar1 Pde8 CG13917 Larp4B GstE12 elB ttk noc ftz-f1 Tm1 mtd RnpS1 Tlk
IP3K1 Nost jim mthl5 fz unc-5 His2B:CG33908 His2B:CG33906 His2B:CG33900 His2B:CG33888 His2B:CG33886 His2B:CG33884 His2B:CG33882 His2B:CG33880 His2B:CG33878 His2B:CG33870 His2A:CG33865 His2A:CG33862 His2A:CG33850 His2A:CG33847 His2A:CG33844 His2A:CG33841 His2A:CG33838 His2A:CG33835 His2A:CG33832
Trf2 His2B:CG33910 His2B:CG33902 His2B:CG33876 His2B:CG33874 His2B:CG33872 cpo His2B:CG33868 fng CG13907 His2B:CG33904 His2B:CG33898 His2B:CG33896 His2B:CG33894 His2B:CG33892 His2B:CG33890 His2A:CG33808 CHES-1-like Ugt302C1 CG4733 pum ps Reg-5 dve sqz
CG11883 CG17834 ptc KP78b KP78a dome Ubqn ap Atpalpha yin CG2930 18w Fatp3 emc nub lbe zfh1 mab-21 Mrp4 Treh Syp Rtnl1 THADA Hers CG13893
CG17544 Fmr1 Ntan1 Hnf4 a Tet osa geko kay Rab35 Fkbp14 CG46395 moody aop zormin Ten-m GLS CG12768 lola Psc fz2 inv MED15 CG4297 Best1
spir Adk3 glob1 msi CG6287 pdm3 CG6006 Hr78 Moe ckn tkv sesB dsx CG10660 Pax CG31522 CG13085 Alp12 CG32813 cher Msp300 trol mtTFB1 Ccdc56 CG11658
RpL7-like JhI-21 CG34164 Tdg Pur-alpha Ptx1 Cortactin AnxB9 Mes2 Glut4EF wrd srp CG4766 bun blot skd Pgk Bacc pnt tara Hex-A CG13252 CG4496 subdued Tret1-1
CG12730 Ssdp CG7985 nuf CG14253 Gadd45 Dad CG9932 CG14505 lawc Gdap2 smp-30 jvl HmgD cnc CG5455 by CG12896 Sfp26Ad Gpdh1 Mettl3 KrT95D for Gale tacc
pnr Pdp1 Spn42Da MFS10 Toll-7 cora wech TP53INP tai mys fs(1)h grp Hr3 CG46321 ash2 CG3961 Dhit Thor Mob2 CG31145 brk chic Su(z)2 Pino E5
spz CG15211 Mct1 CG14053 MP1 nrv1 sbb Hsp70Bb tei Naprt bnl Traf4 Lac en Alh Gbs-76A omd flfl hth CG5707 Eip74EF Vsx1 ZnT41F dnc CG3939
mrj CG3164 Trl yuri disco CG6656 CG30089 rhea CG5001 wit UbcE2H E(spl)m3-HLH Nt5b zfh2 CG43051 grn Vti1b Vha100-2 opa btd apt Hsp70Ab Hsp70Aa tou lolal
Eip75B kn alpha-Est10 CG10365 CG13506 GEFmeso CG42697 Pdk1 Vsx2 dnr1 trbl Gdh GstD1 ebd1 caup REPTOR mld Rgl sty imd Dp1 CG6126 CG31287 Exn ctrip
E23 Oatp74D CG6333 Hsp83 CG14965 numb Nadk1a Myc His2B:CG17949 Fer2LCH Fer1HCH CHKov1 Elp6 Dic1 Ip6k CG6163 ph-d Tsp96F CG6424 CG46315 NFAT His1:CG33864 His1:CG33849 His1:CG33846 His1:CG33843
His1:CG33840 His1:CG33837 His1:CG33801 trx shep Plp Or71a Rac2 disco-r TM4SF mfas gem CG46319 caps CG13895 mor Hel89B His1:CG33813 His1:CG31617 His2A:CG33829 His2A:CG33826 His2A:CG33823 His2A:CG33820 His2A:CG33817 His2A:CG33814
His2A:CG31618 Sfxn1-3 CG13204 magu Mef2 CG32264 Poxm spri Dscam1 CG17746 dbr Rala foxo fru Gsc Men Rtca CG4199 l(1)G0469 Prp16 Vha16-1 Sox14 mrt Ppa Hsp70Bc
CG5953 AdamTS-A CG11629 ck rdx Raf Dr peb cwo H15 wnd CG31038 tsh InR loco clu Shrm CG13124 rpr Pu CG4286 Or88a CG12402 daw corto
ITP CG42329 Gyc76C CG42637 mam spi dlg1 shn unc-4 bab2 Cka vri Mbs CG3638 klar CG43736 CG14434 Inx2 sba abd-A CG14502 ogre Arc2 svp pyd3
fray CG7694 lz c11.1 sd Pvf1 CG43711 kis CG31729 CG13631 sprt raw His4:CG33909 His4:CG33905 His4:CG33903 His4:CG33901 His4:CG33889 His4:CG33887 His4:CG33885 His4:CG33883 His4:CG31611 L peg Hsp70Bbb Hr39
CG31626 Imp RanBPM Kdm2 Hsp22 CG4456 par-1 pico Nup205 CG2641 gish bi crp His1:CG33852 His1:CG33807 His1:CG33804 ec ss Samuel FER M7BP Sod3 CycE mtgo scyl
EndoU PRL-1 CG46309 oc Dsp1 CG9921 Eip63E Tsp His3:CG33866 His3:CG33863 His3:CG33860 His3:CG33857 His3:CG33854 His3:CG33851 His3:CG33848 His3:CG33845 His3:CG33842 His3:CG33839 His3:CG33836 His3:CG33833 His3:CG33830 His3:CG33827 His3:CG33824 His3:CG33821 His3:CG33818
His3:CG33815 His3:CG33812 His3:CG33809 His3:CG33806 His3:CG33803 His3:CG31613 tapas Dfd RhoGDI CG8004 tmod Sam-S GstS1 Eip78C mlt D2hgdh lilli NTPase Rgk1 Mnt Ilp8 Cyp4e2 Hipk Cypl mub
Cyp6v1 Pp1-Y1 grk rho neur MsrA LManII LManI sqd sr Parg Bcat mirr CAP mamo Liprin-gamma AnxB10 Prps CG45218 ena CG32369 CG32115 CG9674 larp Pde6
rgn egr Gpo1 capu step Gs1 14-3-3zeta LpR2 CG8635 rost Targ2 Targ1 CG10512 CG5541 ph-p RhoL eIF4E1 CG46467 Ppcs CG30456 CG17646 lbl Rcd2 Idgf3 be
CG2747 Tep4 cad wake hid elav SMC1 Hsp68 Der-1 CG10543 GstE11 CG7255 mbl udd Cul4 dl Ten-a CG11825 Lim1 how Gbs-70E whd sws cnn Golgin97
Mkp3 RpL18A MESR4 scny GstE3 Flo2 CG32590 edl Zasp52 Strn-Mlck Dysb CG15399 Btk Cyp6a17 CG31141 ImpL2 CG46460 emp CG3829 trh Cad86C mahe chinmo SNF4Agamma CG46306
CG13004 Vrp1 Cad96Ca CG13654 Csk Chsy pes PCB EcR CG11050 E2f1 vir-1 sima Sema5c dlt alpha-Spec Cdc37 ome CG9399 Cyp9c1 Ptp99A CG33474 MFS14 miple2 croc
CG14441 Moca-cyp Gfat2 gro CG42507 Hr4 Svil CG5946 Pcif1 msn alpha-Est7 AGO1 fog Irk1 CG46310 CG31705 CrebA sm CG46385 CG10165 vg Prx6b nkd jing Rho1
pnut fry Dif Tob mino RhoGAP93B HDAC6 CG9114 otp gce ems Sf3a1 Irc scb LanA Cyp6d4 chn CG1907 Tep2 Gyg kibra CG31140 cu Sesn CG46429
Sdc Sara mthl3 CG10764 Snoo eyg crol sgg Hsp110 Scsalpha2 Dys p CG8036 CG5758 CG18135 yellow-f Sin3A firl CG7408 Akap200 tws CG7841 bowl AOX1 salr
Indy psq coro CG43248 CG3788 Idgf6 CG32407 PXo Syn2 CG42709 LanB2 CG31098 Hr38 salm CG5151 tral sti sdt Mur2B Cyp309a1 aru Mekk1 Galphaf CG9098 CG5191
dap CG5290 BNIP3 chrb SLC5A11 CG8419 br Pka-R2 CG12128 CAHbeta Tep3 wun MESR6 Idgf2 CG5888 CG11791 CG8155 Arf6 Cyp6a9 Cyp6a20 CG7231 CG32645 Atet prage PH4alphaEFB
NK7.1 CG7530 Adss CG6293 lin-52 Pvf2 CG15771 CG4822 rau CG34136 CG33463 msps hdly Rpn8 CtBP Act5C puc soti Unc-115a Lk6 Lam Hel25E Vha68-2 Sox21b cic
rols Rbp9 Dgp-1 CG8306 CG6785 SppL mid Fit1 CG14995 Atf3 CG32512 CG31674 CG14450 CG11367 Spn27A Oat CG34310 lace dpp IP3K2 CG2211 CG1764 bol Ire1 Mrm2
rtv Glut1 Dlic CG32486 raskol kek1 dnt dally lab hts CalpA klu Ugt35A1 GstE8 GstE7 GstE6 Amun Cdc14 plum olf413 CG12224 Tsp42Ef rdog tna Dgk
Pld CG42524 Usp47 Tl DnaJ-1 nudC Pkn Prx6c stg Ets21C CG31075 bru2 PPP1R15 PAN3 Mctp jdp Hmbs Cyp4d20 mei-W68 Abd-B bves Stt3A CG2246 CG10914 Adgf-A2
Adgf-A Reph CG7029 tutl HDAC4 CG6040 CG15743 CG8414 eIF4A Tina-1 Mmp2 Hip14 Gdi PolD1 papi Sema1a CG5704 CG42674 Tfb1 Ctps ced-6 CG8468 Hexo2 Smurf CG30105
RhoGAP18B mei-P26 IntS14 Cph CG5080 wapl orion galectin Fim trio CG2865 TAF1C-like MESK2 CG32425 CG31436 CG42258 Ctns Ac76E Hsp26 Ziz nrv2 Ilp6 Hph Xrp1 CG9331
hwt DCP2 CheB38c Cdep cact Rift capt Tango14 bchs HmgZ E(spl)mbeta-HLH ex nero Doc2 CG1910 Sp7 rudhira C1GalTA Atg1 stwl CG3919 COX7AL2 Spn42De CG9171 CG8034
dac CG11961 CG9663 Gbp2 Gbp1 CG1092 CG45071 kek4 Scr MFS3 Trpm pxb CG32767 CG32032 CG5535 nej CG8547 CG7900 Inx3 heix Pak CG17328 grass aus bin3
CG31612 lap CG10055 Acsl sea eRF1 mnb glec Trx2 Cam CG34370 CG42327 ct bbg Pez Cpr Ldh CG18545 mars drk Orp8 MtnA CG8500 CG44838 ZnT63C

Factor: Gug (Grunge)
